Cbx3 (chromobox 3)
Mus musculus, RegNetwork

Targets (12):
Bahd1 H1f4 Hist3 Kdm2b L3mbtl2 Lmna Rnf2 Runx1 Trim24 Trim28 Trim66 Vezf1
